Relations of Homo sapiens CDH3 in MSigDB transcription factor motif sets, through Pathway Commons

CDH3 has its expression controlled by GTF2A1; GTF2A2; IRF1; LEF1; MYOG; REPIN1; SP1; SP3; STAT1; STAT2; TCF3; TEAD1; ZEB1.